Organism: Homo sapiens
Source: ENCORI (starBase), predicted sites supported by Argonaute CLIP-seq

Targets (1031):
RPS6KB1, ZNF704, LMAN1, DDIT4, ARID5B, FKBP1C, FKTN, BTG2, FBXW11, MAPK1IP1L, PPARA, TNFSF11, THBS1, LGALSL, CCDC6, PSEN1, MCL1, ZNF709, PDK4, RBPJ, PSAP, PUM1, RBIS, PAK4, SELENOI,
CD48, GABRA4, PLAU, SPRY4, SOCS3, PRKAG2, NPTN, MADD, FAABTP, ATP8A1, RAPH1, TNRC6B, PIK3R3, CTNND1, MPP2, STX7, ZNF436, TMEFF1, DR1, KMT2C, PCGF2, PRLR, EGR1, ANO6, CUL4A,
TUB, PCID2, SLC25A37, ZNF551, SLC38A2, MTX3, ERO1A, ZNF148, KMT2E, FGFR3, PTBP2, HSPH1, AFF1, CCDC88C, ARHGAP29, NUDT12, IGF2BP3, EPHA7, BBS7, DUSP10, ZNF24, ZNF124, ZNF442, KCNJ10, DUSP5,
FHIP1A, HPS3, ZFP1, LPCAT1, PSPC1, CALCRL, DEPTOR, METAP2, BHLHE40, GREB1L, ACAP2, PPP1R3B, SORT1, TMEM106B, ZNF510, KPNA1, LRP12, ZNF266, HINT3, PTGS2, SLC9A6, DEK, S1PR1, MTF2, TCF7L2,
LONRF1, PLXNC1, PCDHA2, RLF, LIFR, PHACTR2, IGF2BP2, PTPRE, TAB3, CNST, POU2F1, CDX2, LOX, GDA, PCDHA3, AK3, PIK3CB, PDIA6, RECK, USP15, NUCKS1, ATP8B1, SEC24C, SOX5, NEXMIF,
SLC25A36, SNN, RNF217, NUDT21, TENT5A, CALM1, LONRF2, ARFGEF2, ADAMTS5, RNF141, RTN3, INPP4A, CPOX, SMAD5, ONECUT2, GRB10, AFF4, ZNF33B, SEPTIN11, PODXL, MNX1, GNAQ, XPO7, ZNF12, GATM,
AL445685.3, RESF1, DPYSL2, MSANTD3-TMEFF1, OSBPL6, KANK1, PLPP3, GOLGA1, JMJD1C, PBX1, PCDHA1, SERTAD2, ZC3H11A, ZFP36L1, AC022415.2, LNPK, DYRK2, AP001931.2, ZNF286A, ZNF680, NUS1, HDIP1, DUS4L-BCAP29, PHIP, PPP1CB,
GOT2, VKORC1L1, SLC35H1, ZNF257, NUFIP2, ZNF800, TUSC3, CPT1A, NAA20, OGT, LAMC1, HCN2, TRNP1, ENAH, TM9SF3, ZFP36L2, FAM107B, BAZ1A, MTCL1, BMF, ARAP2, TIMMDC1, XPO1, AHNAK, YWHAB,
ZNF37A, WASL, ATM, ARRDC3, SLC2A3, CSNK1A1, PEX13, HIC2, SENP2, TGFBR3, EIF4A2, GDI1, EED, ZNRF2, MRPL42, SEL1L, GCNT4, SPIN1, ARMC8, ZNF730, RBM12B, SECISBP2, ADGRL4, CARF, ITGA2,
ZNF493, MAPRE2, LEPROT, VIP, PAX5, ZNF562, SS18L1, PLAG1, ITGA3, MIDEAS, SOX6, TGFBRAP1, GPBP1, PCDHA8, DOP1A, TGFBI, PHF20L1, HECA, CBX5, PPP2R5E, GGPS1, LRCH1, ANKRD52, ZDHHC3, L1CAM,
ACVR1C, EPC2, TBPL1, SSB, TARDBP, RAN, SLC25A25, YY1, STT3B, DUSP6, EPB41, IGDCC3, SRSF7, PGRMC2, MEX3C, CLCC1, ZNF107, PROX1, ZNF35, ARID2, CNNM2, PRRC2C, DNAJC6, STXBP6, PREX2,
PCDHA9, NAMPT, CALU, ARHGEF3, TLE1, FAM135A, STRN, HIPK2, CDH13, ZIC2, BTBD3, TIMP3, TENT4B, PNRC2, SIAE, CDH8, MKNK2, CREB1, TOM1L1, RAB3IL1, QDPR, ZNF841, KCNQ5, H2AZ2, DNAJC13,
WDR26, COL16A1, BRWD1, CREBZF, MPP7, PLCL2, ABI3BP, YOD1, ATXN3, ZCCHC14, JAZF1, PRTG, PRKCB, SOS1, CDC42BPA, NRP1, SRSF11, YWHAG, ZNF146, TRAK1, ANP32A, MAP2, DOCK10, ZNF268, C6orf62,
EPB41L3, OSBPL3, ADCY1, TMEM64, SLC22A15, NAB1, ARHGAP26, TMEM196, DNAJB1, ZNF737, PCDHA10, ELF2, TBC1D2B, ARIH1, ZBTB7A, TGFBR2, G3BP1, SP1, NACC2, PGR, KPNB1, HNRNPH1, ZNF561, MINK1, IRF8,
DDI2, GLDN, AKIRIN2, ATP11A, ZKSCAN1, CREBL2, RAB11FIP2, MTCL2, LIF, ZNF232, WDR82, SGTB, PANK3, MICU3, SLC7A2, SLC7A11, SERPINE1, CUL5, CAPRIN2, MAPK1, PITPNB, BEND3, ZNF274, TGFBR1, PCDHAC2,
ITSN1, PLEK, TNFRSF11B, DLGAP1, CABLES1, WSB2, FIGNL2, BAZ2A, WDR36, NFATC2, NEK7, RNF43, FOXN2, ZCCHC3, AASDHPPT, RNF34, ETNK1, GPR180, ZNF850, FBXL3, DCAF16, OTUD1, ETS1, RUNX1, ZNF570,
GALNT10, KLHL42, SRPK2, NLK, PER2, SLAIN2, MEX3B, SUGT1, APLP2, PDHX, WWC2, PTBP3, LRIG2, DUSP22, TMEM167B, TBC1D14, SLC25A24, ATP8B2, HMCN1, PRKAR2B, LIN28B, CCDC117, SNX5, CPEB4, CDKN2AIP,
ANAPC16, ZNF567, CRIM1, ITGB8, ARHGEF7, PHACTR4, BRI3BP, TMEM94, SIPA1L2, SIPA1L1, HOXD1, RANBP6, PHTF2, GSE1, DCLK1, NDC1, DNAJC10, YTHDC2, NRCAM, TBC1D9, IRS2, KLF6, AFG3L2, KATNBL1, RSF1,
CARM1, SESN3, RCOR1, SEMA3C, CTNNA1, CEP97, ABI1, TNPO1, SPIRE1, MMP14, TADA1, TMEM255A, PCDHA12, DCBLD2, ZNF136, CCN1, FOXP1, C2CD5, PAFAH1B2, TADA2B, MBP, FNBP4, CEP350, POC1B-GALNT4, TMF1,
PKP2, ZNF419, NRGN, ADM, ZNF655, FSTL1, FBXO11, THUMPD1, ADARB1, ZNF618, RPS6KA3, KRAS, NR3C1, FRMD8, ZNF594, RAB3IP, MEF2A, SENP1, LRRC8D, MKLN1, PLS3, CORO1C, SIRT1, ARL8B, EYA3,
PKD2, SLC35E1, NR2C2, PHACTR1, MRPL50, CRYBG3, KMT2A, ING5, VGLL4, MYH10, HIPK1, LCLAT1, E2F5, PROSER1, DBF4, PAPOLG, MTMR12, ANKRD50, SIN3B, RAB3C, ZNF669, SATB1, GAD2, DNAJC5, HSPA13,
SLITRK1, TNS1, GLCCI1, RASSF8, LPP, ZNF844, ZNF253, ADAMTSL1, TMEM87B, ERF, FUT4, PRPF40A, TRIM2, CARD10, AL049844.1, CHCHD7, MAP3K3, NKIRAS1, BCL2, SSBP2, MAN2A1, PHLPP2, SLC2A14, ACVR2A, E2F7,
RNF6, KLHL3, VCAN, TTLL7, KDM5A, TCERG1, WNK1, CCN2, RUBCN, RBAK, FLT1, KPNA4, ZNF506, PPM1B, HNRNPK, MCC, SLF2, RNMT, PKDCC, FAM222B, PDGFRA, ST8SIA4, MTAP, HOXC8, PCDHA4,
REPS2, TMEM165, CD69, BCAP29, SVIP, MGAT5, MYBL1, PRKCD, XRN1, UBE2W, RNF169, MATR3, CEMIP, UBA6, CCDC126, QKI, SIK3, ELN, PIAS1, TMEM181, IPMK, ATP1B1, ZNF527, SLC5A3, TBL1XR1,
ZNF292, RNF146, COL5A1, GHITM, HSP90B1, GIGYF1, NSMAF, LBR, ENPP1, TMEM135, PIK3C2A, ANKRD33B, WSB1, CSNK1G3, ZNF627, EMC1, GTPBP3, ZNF101, GPX8, OTUD4, AKIRIN1, PCDHAC1, RAPGEF4, MBOAT2, PEAK1,
EVI2A, TGIF2, LMBRD2, BAZ2B, REST, FKBP1A, ADAMTS1, DDX3Y, CAMSAP1, PCDHA5, SOWAHA, EPHA4, KIF3B, PPFIA1, ZC3H6, ZFP37, RASA2, PCDHA13, KLHL2, CSF2RB, HNRNPH3, CPEB2, VHL, P3R3URF-PIK3R3, ZNF181,
DYNLL2, PURB, WDFY3, DCUN1D1, PDPK1, MCUR1, RPN2, USP33, SRI, TMX3, RBM26, MYO1C, ZNF468, G3BP2, LTV1, PAX9, ZNF664, AVL9, IPO5, PNISR, ZNF780A, ZNF780B, ZNF184, CALR, MAP2K1,
HYCC2, FAM171A1, ACYP1, ZZZ3, SPP1, IKZF5, SAMD4A, CBX7, ZDHHC17, GPM6A, ZNF121, AFTPH, TNFAIP1, TOR1AIP2, CBX4, DARS1, ADO, LIN7C, TRIM44, SYNE1, SCLT1, SF1, DRAM1, MBNL1, RORB,
THBS4, MEAF6, AC008770.4, GATA6, CXXC5, ANKRD13C, BLOC1S6, ZNF426, SLC12A2, MLEC, PPIP5K2, INO80C, B4GALT1, SLC4A10, SELENOK, SELENOT, CAMSAP2, GALNT4, INO80D, FBXO34, TM9SF4, USP8, SLC9A8, HYOU1, ATP6V1A,
CEP85L, SEPTIN8, TFRC, ARSJ, ZFYVE16, HLTF, TRIM71, MIER3, CCSER2, TMCC3, PPP3R1, TAOK1, ATMIN, SUMO3, EXOC5, C2orf69, YTHDC1, LRBA, ARNT2, ZBED6, MAP3K10, ZNF441, EPS15, ZFAND5, AL592490.1,
RAD23B, LARP4, SCOC, PDCD4, CDC27, SAMHD1, ATP2A2, NEGR1, RAPGEF6, SH2B3, FBXO33, MARCKS, KLF15, LIMCH1, HMBS, NRAS, ARRDC4, ARF3, IRF2BPL, ADCY9, RBM27, RAP2A, GCC2, PLEKHJ1, DUSP3,
YTHDF2, SLC30A1, ZBTB4, ZNF717, MGA, DNAJA4, MME, MIGA2, PAM, METAP1, PSD3, GOLGA8B, PALS1, GOLGA8A, NFIB, CHD9, TMEM33, PRDX3, ANKFY1, FUCA1, ACVR2B, SHC3, HIPK3, PCDHA6, FMNL2,
MSH6, NOVA1, TBL1X, FAM3C, MS4A1, NAA50, TTBK2, PPP1R12B, GMFB, CETN3, SYPL1, RERE, PPP1R3D, GLS, RAI1, ATP2B2, GSKIP, CTDSPL, ZNF302, EGR3, FOS, MAP3K2, PTPRD, ZBTB34, AC005324.3,
UNKL, ZNF546, VPS50, KCTD3, AP1G1, GSTCD, THOC7, CCDC85A, MITF, ZNF138, SSX2IP, INTS5, AKT3, CCAR1, MAP1B, PHC3, COPS2, ATG2B, LNX2, CCNG1, FNIP2, CPD, ZNF91, PPP1R9A, DDX3X,
KLF3, CREB5, PCDHA11, DIP2B, MFAP3L, AHCTF1, POU2F2, TOGARAM1, DAZAP2, IPPK, GUCY1A2, PRKCE, SCD, PRDM4, NOTCH2, LEMD3, FOXB1, CDC73, AP1AR, UFD1, CHD7, KLHL5, CAMK2G, MOB3B, QSER1,
ZNF329, ZFP62, ZNF586, FAR1, SLC10A7, FSAF1, ATP2B1, INO80, TOX, PCDH20, CLK3, CHMP2B, CAMTA2, NR6A1, AKAP11, PRDM1, HEXIM1, CCNK, PAFAH1B1, BCLAF1, KITLG, MBLAC2, JARID2, GNB4, MEX3A,
ODF2L, STAU1, WDR37, MFSD6, TNS3, ZNF791, RLIM, OSBPL8, IPO8, GRK2, XIAP, RBBP7, VPS33B, ACTA2, FRYL, ST8SIA3, ZFP30, CREBRF, WHAMM, BMPR2, FGD4, PDE5A, PGM2L1, DIS3, TUBA1C,
UNC80, GAPVD1, ALDH9A1, CDK8, NHLRC2, SCHIP1, USP42, FRS2, TCAIM, GPCPD1, BAG4, TMCC1, CBFA2T3, HELLS, CDK17, AFAP1, ZNF585A, ENTPD6, ACER3, TSC22D2, CLINT1, NDRG2, JCAD, APPBP2, ZNF207,
ENDOD1, SLC6A6, DPY19L1, CDKN1B, NMT1, PALLD, RBM25, GTSE1, CXADR, LCOR, SLC19A2, TXNDC12, RAD21, CBFA2T2, NFAT5, WASHC5, TMEM127, FHIP1B, GDAP2, SACM1L, GFPT1, NAP1L5, F2R, DOCK4, DYNC1LI2,
AIRIM, CCNJ, SLC9A3, OTULIN, ESR1, SH3GLB1, WASF1, SBNO1, PCDHA7, PHLDA1, MTMR9, KIF3A, RNF7, IL1A, MARCHF6, SYT4, HSPA5, ARHGAP18, TOPBP1, WNT9A, SACS, GTF3C4, KLHL15, SCD5, NAPB,
UBP1, ZDHHC7, ZBTB20, ZNF480, MLLT10, ZFAND6, ZNF175, AC008758.1, FIGN, ZNF776, TRIM3, CACNB2, DMXL2, SIX4, LRRFIP1, IQCJ-SCHIP1, ZNF652, ITSN2, ARF6, TAB2, MBTPS2, PIAS2, RAB8B, HMGB2, EIF1AX,
CLIP1, BIRC6, TMED4, FNDC3B, EXOSC3, SLC16A6

microRNA: hsa-miR-4262
